Organism: Rattus norvegicus
Source: PathWhiz, Enrichment Map gene sets
Note: members projected from human orthologs

Genes (6):
- Aox1 (aldehyde oxidase 1)
- Slc6a4 (solute carrier family 6 member 4)
- Maoa (monoamine oxidase A)
- Maob (monoamine oxidase B)
- Cyp3a9 (cytochrome P450, family 3, subfamily a, polypeptide 9)
- Cyp2d4 (cytochrome P450, family 2, subfamily d, polypeptide 4)

Pathway: Citalopram Metabolism Pathway
Identifier: PW000603
